Organism: Homo sapiens
Source: ChEA3 tissue library, osteoblast
Content: genes co-expressed with the factor in samples of this tissue

Co-expressed genes (300):
ZNF675, KLRD1, NOPCHAP1, OLA1P3, SCLT1, SLFN12L, RPS6KA5, RP11-169L17.3, STK33, EPPIN, IGSF6, TPH2, MYLK3, ADGRF1, PTPN7, HLA-DQA1, SLC16A10, CCDC122, CFAP221, TOGARAM2, CYB5R4, MCF2L2, FAM228B, IYD, HCAR1,
PPP5D1P, RPAP2, AL023806.1, SEC14L6, NCKAP1L, ZNF483, MTRFR, RP11-111M22.2, DPY19L2P2, RDH16, HNRNPA1P54, FRK, SLC35E3, CHRNA7, ASB3, NCMAP, REL, IBA57, SLC14A2, HELB, FAM135B, ALOX12P2, KIAA2012, NUGGC, ZNF26,
MGAT4C, HYKK, HTN3, YBX1P7, ZNF850, KIR3DX1, AKR1B15, ATP10B, GADL1, TNFRSF9, PDE6A, ITK, UNC80, ZNF891, SLC28A2, TTC7B, WDPCP, ZNF670-ZNF695, ATP9B, ZNF273, ANKLE1, ZNF19, GALR1, RP11-719K4.7, IKZF3,
ZBTB8B, C12orf60, TRIM72, RP1-76C18.1, SSTR2, NWD1, RNFT2, LRRC74B, CFAP251, MYO15A, C4BPB, CFAP107, CSMD3, CCDC125, DCDC1, GRAMD4P3, RAB11FIP4, REDIC1, RP11-346C16.6, ARHGAP11B, DNAJC19P6, IGHVII-20-3, ZNF383, SIDT1, TVP23A,
PRRG4, MIPOL1, XRCC2, OPRD1, ACSM2A, GBP4, PCBD2, ABHD12B, CYP4F8, CCDC30, ORC4, TMEM212, RP11-1023L17.2, GRHL2, LIN28A, KIAA1328, MACC1, TMEM40, FUT1, MUC5B, FGF13, ADGRV1, VWA5B1, TMPRSS4, SRGAP3,
GUSBP3, AGBL1, SPN, ATXN3, RP11-124L9.2, CEP43, RP11-188P8.3, SLC24A4, KCNG4, OPHN1, LRRC57, RP11-10O17.1, E2F3P2, RP11-849H4.2, IGFL4, ZNF431, ZNF506, CYP1A2, HTN1, RP5-1000K24.2, KLC3, RP11-307A17.2, NOS1, LINC02898, CYP3A5,
CTCFL, PLEKHD1, NIBAN3, SCIMP, ADGRD2, RP11-153M7.3, SYK, RP11-308D16.2, SLC11A1, RPS6KL1, PLIN5, DPYSL5, ZC3H11D, IGKV1-33, RP11-116O11.2, LST1, YES1, RNF125, PRDM7, ZNF430, SLC3A1, MTPAP, NPAP1, ITGAX, ZNF713,
SACK1F, ABHD1, RP11-526A4.1, GRIN2B, ADGRG2, L2HGDH, KPNA5, CAPS2, RP11-536C10.3, SLC27A5, RP11-153I24.5, MOGAT3, CFAP92, POTEC, IQCF3, NPFFR1, FAM221A, AC008072.1, ZNF766, MAPKAPK5, GSTO2, HP, PCDHA4, SSX2B, CYB5R5,
SAG, RP1-85D24.3, CRLF3, ZNF445, ZNF829, TMEM145, AP005901.1, KCNV1, TMEM182, APOL4, BTNL9, SLC25A45, DLEU1, TMC2, ERBB3, HBM, CA5A, ANXA13, CDC20B, CDH7, KCNJ5, SIGLEC8, FSIP2, AL596220.1, SPINK9,
ACOXL, MYORG, KSR2, FBXO15, FAM241A, MRPS17P1, SLC6A20, CYP4F3, RP3-492P14.2, LSM3P2, KLB, CFAP54, SULT1B1, ZNF382, CFTR, RP4-682E18.1, KRT18P1, TPH1, RIC3, CYSLTR1, GAB2, ZIK1P1, GUSBP2, RSU1P2, EYS,
MTFMT, DNAH2, ZC3H12D, ANKRD36BP2, TBC1D31, RASEF, TCF23, PDE1B, ASTN2, CACNG8, RP11-452D2.2, MTCO1P4, RP11-399F4.1, RP4-717M23.2, POU2AF1, RP11-221H10.1, ZNF385C, LY9, ZNF554, NDUFB9P1, AP4S1, RPL21P122, C2CD3, PTH2R, GFI1B,
CTD-2311M21.2, KCNJ6, RP11-823P9.3, CALB1, SLC29A4, FREM2, CENPL, CFAP74, AGO1, MROH7, CNDP1, FAM153B, TCEANC2, RP11-398A8.1, AC073065.3, MEIOC, TMEM213, CHP2, AL049794.1, INSL6, MTO1, STK31, TTC6, USP49, TLCD3B

Transcription factor: ZNF519 (zinc finger protein 519)
